Organism: Homo sapiens
Source: GenCC gene-disease validity submissions

Genes (1):
- FARS2 (phenylalanyl-tRNA synthetase 2, mitochondrial): strong (autosomal recessive, PanelApp Australia) PMID:28043061 PMID:29126765

Disease: mitochondrial oxidative phosphorylation disorder
Identifier: MONDO:0016387
